RNA nuclease activity
Xenopus laevis, Gene Ontology annotations

Catalysis of the cleavage of phosphodiester bonds in chains of RNA.

Identifier: GO:0004540
Synonyms: ribonuclease activity
Parent terms: is a nuclease activity; is a catalytic activity, acting on RNA
Child terms with annotated genes: RNA endonuclease activity (36); RNA exonuclease activity (28); tRNA-specific ribonuclease activity (4); double-stranded RNA-specific ribonuclease activity (4)
Aspect: molecular function
Evidence codes: IEA electronic annotation; ISS sequence or structural similarity

Genes annotated directly (1):
- n4bp1.L (nedd4 binding protein 1 L homeolog): enables, ISS

Genes annotated directly: enables, IEA (15):
- dis3.L (DIS3 homolog, exosome endoribonuclease and 3'-5' exoribonuclease L homeolog)
- dis3l.L (DIS3 like exosome 3'-5' exoribonuclease L homeolog)
- dis3l2.L (DIS3 like 3'-5' exoribonuclease 2 L homeolog)
- dis3l2.S (DIS3 like 3'-5' exoribonuclease 2 S homeolog)
- endou.L (endonuclease, poly(U) specific L homeolog)
- endoul.L (endonuclease, poly(U) specific like L homeolog)
- endoul.S (endonuclease, poly(U) specific like S homeolog)
- endoul2.L (endonuclease, poly(U) specific like 2 L homeolog)
- endoul2.S (endonuclease, poly(U) specific like 2 S homeolog)
- ern1.L (endoplasmic reticulum to nucleus signaling 1 L homeolog)
- ern1.S (endoplasmic reticulum to nucleus signaling 1 S homeolog)
- ern2.L (endoplasmic reticulum to nucleus signaling 2 L homeolog)
- ern2.S (endoplasmic reticulum to nucleus signaling 2 S homeolog)
- marf1.L (meiosis regulator and mRNA stability factor 1 L homeolog)
- marf1.S (meiosis regulator and mRNA stability factor 1 S homeolog)

Shown not to apply (1):
- samhd1.L (SAM domain and HD domain 1 L homeolog): enables, ISS

Further genes annotated to more specific terms (51):
- rpp21.S (ribonuclease P/MRP 21kDa subunit S homeolog)
- rnaseh2a.L (ribonuclease H2 subunit A L homeolog)
- cpsf3.S (cleavage and polyadenylation specific factor 3 S homeolog)
- rnaseh1.2.L (ribonuclease H1 gene 2 L homeolog)
- noct.S (nocturnin S homeolog)
- rnaseh1.2.S (ribonuclease H1 gene 2 S homeolog)
- cnot8.S (CCR4-NOT transcription complex subunit 8 S homeolog)
- cnot7.S (CCR4-NOT transcription complex subunit 7 S homeolog)
- eri1.L (exoribonuclease 1 L homeolog)
- snd1.L (staphylococcal nuclease and tudor domain containing protein 1 L homeolog)
- pde12.S (phosphodiesterase 12 S homeolog)
- cnot6l.S (CCR4-NOT transcription complex subunit 6-like S homeolog)
- xrn1.L (5'-3' exoribonuclease 1 L homeolog)
- dicer1.S (dicer 1, ribonuclease III S homeolog)
- parn.S (poly(A)-specific ribonuclease S homeolog)
- cnot6l.L (CCR4-NOT transcription complex subunit 6-like L homeolog)
- rnaseh1.S (ribonuclease H1 S homeolog)
- rnaseh1.L (ribonuclease H1 L homeolog)
- cnot8.L (CCR4-NOT transcription complex subunit 8 L homeolog)
- noct.L (nocturnin L homeolog)
- lactb2.L (lactamase beta 2 L homeolog)
- usb1.L (U6 snRNA biogenesis phosphodiesterase 1 L homeolog)
- prorp.L (protein only RNase P catalytic subunit L homeolog)
- rnaset2.L (ribonuclease T2 L homeolog)
- snd1.S (staphylococcal nuclease and tudor domain containing protein 1 S homeolog)
- eri3.S (ERI1 exoribonuclease family member 3 S homeolog)
- eri2.L (ERI1 exoribonuclease family member 2 L homeolog)
- drosha.L (drosha ribonuclease type III L homeolog)
- dbr1.S (debranching RNA lariats 1 S homeolog)
- rnasek.L (ribonuclease K L homeolog)
- dbr1.L (debranching RNA lariats 1 L homeolog)
- exosc10.L (exosome component 10 L homeolog)
- tsen34.L (tRNA splicing endonuclease subunit 34 L homeolog)
- rnasek.S (ribonuclease K S homeolog)
- exd2.L (exonuclease 3'-5' domain containing 2 L homeolog)
- elac1.L (elaC ribonuclease Z 1 L homeolog)
- mrpl44.S (mitochondrial ribosomal protein L44 S homeolog)
- xrn2.L (5'-3' exoribonuclease 2 L homeolog)
- cpsf3.L (cleavage and polyadenylation specific factor 3 L homeolog)
- pld3.L (phospholipase D family member 3 L homeolog)
- parn.L (poly(A)-specific ribonuclease L homeolog)
- dicer1.L (dicer 1, ribonuclease III L homeolog)
- exd2.S (exonuclease 3'-5' domain containing 2 S homeolog)
- ago2.S (argonaute 2, RISC catalytic component S homeolog)
- ago2.L (argonaute 2, RISC catalytic component L homeolog)
- xrn1.S (5'-3' exoribonuclease 1 S homeolog)
- isg20l2.S (interferon stimulated exonuclease gene 20kDa like 2 S homeolog)
- nob1.S (NIN1 (RPN12) binding protein 1 homolog S homeolog)
- rexo2.L (RNA exonuclease 2 L homeolog)
- eri3.L (ERI1 exoribonuclease family member 3 L homeolog)
- tsen2.L (tRNA splicing endonuclease subunit 2 L homeolog)
